GO term: regulation of cellular response to hypoxia
Species: Mus musculus
Database: Gene Ontology annotations
Description: Any process that modulates the frequency, rate or extent of cellular response to hypoxia.
Identifier: GO:1900037
Synonyms: regulation of cellular response to hypoxic stress; regulation of cellular response to lowered oxygen tension
Parent terms: is a regulation of cellular response to stress
Regulates: regulates cellular response to hypoxia
Child terms with annotated genes: negative regulation of cellular response to hypoxia (18); positive regulation of cellular response to hypoxia (4)
Aspect: biological process
Evidence codes: IEA electronic annotation; IMP mutant phenotype; ISO sequence orthology; ISS sequence or structural similarity

Genes annotated directly (6):
- Ajuba (ajuba LIM protein): involved in, IEA; ISO
- Chchd2 (coiled-coil-helix-coiled-coil-helix domain containing 2): involved in, ISS; IEA
- Rock2 (Rho-associated coiled-coil containing protein kinase 2): involved in, IMP (occurs in aortic endothelial cell) PMID:29353861
- Stat3 (signal transducer and activator of transcription 3): involved in, ISO
- Usp19 (ubiquitin specific peptidase 19): involved in, ISS; ISO
- Vhl (von Hippel-Lindau tumor suppressor): involved in, ISO

Further genes annotated to more specific terms (21):
Ogt, Kcnk2, Grm5, Pik3cb, Drd2, Dnmt3a, Tmbim6, Ep300, Commd1, Epha4, Nfe2l2, Nol3, Map2k1, Ddah1, Eno1, Daxx, Drd1, Egln1, Pink1, Kdm6a, Hyou1
